Organism: Candida dubliniensis CD36
Source: Gene Ontology annotations
Aspect: molecular function
Evidence codes: IEA electronic annotation

Genes annotated directly (1):
- PTH1 (putative phosphatidate cytidylyltransferase): enables, IEA

GO term: cardiolipin binding
Binding to cardiolipin.
Identifier: GO:1901612
Parent terms: is a phosphatidylglycerol binding
